ATP-dependent protein-DNA complex displacement activity
Schizosaccharomyces pombe, Gene Ontology annotations

An activity that displaces proteins or protein complexes from DNA, sometimes in a 'wire stripping' fashion, driven by ATP hydrolysis.

Identifier: GO:0061995
Parent terms: is a ATP-dependent protein-DNA unloader activity
Aspect: molecular function
Evidence codes: IDA direct assay

Genes annotated directly (3):
- pfh1 (DNA repair and recombination protein): enables, IDA PMID:30053106
- rrp1 (ATP-dependent DNA helicase): enables, IDA (has input rad51) PMID:34157114
- rrp2 (DNA translocase/ SUMO-targeted ubiquitin ligase E3): enables, IDA PMID:28552615
